ZNF543 (zinc finger protein 543)
Homo sapiens, ChEA3 tissue library, retina

Content: genes co-expressed with the factor in samples of this tissue

Co-expressed genes (300):
BRWD1, WNK3, BACH1, ZNF573, CHD6, DYRK1A, ZNF91, ZNF780B, ZNF880, MORC3, ZNF805, TRAPPC8, ZNF544, ATRX, ZNF136, ZNF236, XIAP, ZNF536, RLIM, DENND4A, ZNF709, CRKL, ZNF14, ZNF418, CHD9,
ANKRD12, ZNF460, ZFX, BRD1, BRWD3, GPM6B, NFATC3, TTBK2, ZNF700, ZNF625, TIAM1, PRKD3, CFAP47, HAPSTR1, RALGAPA1, ZNF772, TNRC6B, ARHGAP12, VMA21, MED13, ZNF808, ITSN1, DIP2A, ZNF417, TASP1,
ZNF254, KDM6A, WDR7, ZNF841, FAM171B, CAMSAP1, AGTPBP1, ZNF564, CDK13, ZNF737, RAD54B, GAN, ZBTB46, ACOX1, CEP192, TCF20, HERC1, MGA, YPEL2, FSBP, ZNF800, ZFP14, USP10, RP11-849F2.7, SPECC1L,
ZNF791, MAP3K1, ZNF264, SV2B, CTD-3138B18.4, ZNF790, CEP44, CADM2, ZNF253, MTMR3, SLC4A7, CT45A11P, HECTD1, TMX4, SNX29, ZNF577, SCAF8, CASP8AP2, PTK2, PRELID2, TAF1, ZNF407, KIF16B, ABCA10, TADA2A,
SFMBT2, TAOK1, PNRC1, RBP3, ARK2N, SYDE2, DDX6, RMC1, PDE8A, NAB1, LYST, ZNF578, LRRC49, RBSN, SSX2IP, ZNF699, PPP3R1, RIMS1, SENP6, ZNF283, CCDC134, ZNF555, SCAPER, GUCY2F, RSBN1L,
LIN7C, TRPC1, EML5, ZNF324, CCDC7, MINAR1, BBS9, FAM169A, BANP, EPB41L5, DNAJB14, PHF20, RP11-98J23.2, IGSF11, DHTKD1, USH2A, TMEM215, TTC33, ULK4, SUZ12P1, DMD, ZNF782, URI1, ZNF586, AF165138.7,
AC026348.1, OMA1, MLH3, CACNA1F, SPON1, RIMS2, TMEM67, NF1, THOC2, ZNF569, AIPL1, TMEM196, THSD7B, UBE3A, WBP2NL, AL356053.1, LTN1, STAG2, UBR1, SDHAP1, PCMTD2, AKAP10, ZNF432, TF, PLA2G12B,
MAN1A2, PARGP1, MYO9A, SLX4IP, ABHD17B, LIFR, RP3-400B16.2, NRSN1, BMP2KL, NRIP1, VWA8, SLC4A10, LRRC37A2, HEATR5B, ZNF271P, BCLAF3, HACE1, RP4-791K14.2, PHLPP2, CLCP1, DNAAF11, HIPK3, TXNDC16, SFR1P1, HOOK1,
SLC9A6, ESCO1, EXOC6, ATP6V1A, AQP4, DISC1, ZNF24, DYNC2H1, USP32, GNB1, CATSPERT, RP1, EML6, PCCA, CEP70, CEP112, CHD2, WDR47, YY1AP1, CCSAP, ITPR2, AFTPH, ZNF594, ZNF516, ZNF540,
EID2B, DLG4, FMN1, TMEM232, FBXL17, LRRC37A15P, CRNKL1, CEACAM16, USP9X, KCNA5, USP16, DENND5B, ZZZ3, TBC1D24, BTBD3, PRR14L, RPS6KA6, PAK3, CDKL4, NSFP1, TBCEL, SYP, GPR37, TRPV1, ZNF491,
GUCA1B, PCNX1, C1QTNF3, ZNF160, KLHL24, ACSL6, ZRANB1, AC007389.1, EVI5, DPP8, GALK2, TIGD4, ELSPBP1, LETM1P2, RP5-1022E24.6, ACBD5, MINDY2, CRX, FSTL5, GPR160, SAR1AP4, OR5P3, ANO2, RP5-1136G13.1, RASSF2,
PLCH2, NR2E3, RP11-206L10.8, QRICH2, APPL1, UBR3, NAPSB, BRD10, UNC13B, ZFP30, STPG2, PPM1A, IMPG2, CPE, PTPN13, WDR20, POLI, CCSER1, RP11-667F9.1, SGTB, BRAF, CNKSR2, BBS2, LMTK2, CNTN4
